# proteasome activator complex

Organism: Canis lupus familiaris
Source: Gene Ontology annotations
Aspect: cellular component
Evidence codes: IEA electronic annotation

A multisubunit complex that activates the hydrolysis of small nonubiquitinated peptides by binding to the proteasome core complex.

Genes annotated directly: part of, IEA (4):
A0A8I3NL89, PSME1, PSME2, PSME3

Identifier: GO:0008537
Parent terms: is a protein-containing complex; part of proteasome accessory complex
